microRNA set: uterine gland development (GO:1903709)
Species: Mus musculus
Database: miEAA, GO Annotations indirect mature

microRNAs (9):
mmu-miR-669m-3p, mmu-miR-204-5p, mmu-miR-466f-3p, mmu-miR-211-5p, mmu-miR-96-5p, mmu-miR-324-3p, mmu-miR-692, mmu-miR-7b-5p, mmu-miR-15a-5p
